GO term: glial cell proliferation
Species: Homo sapiens
Database: Gene Ontology annotations
Description: The multiplication or reproduction of glial cells by cell division, resulting in the expansion of their population. Glial cells exist throughout the nervous system, and include Schwann cells, astrocytes, and oligodendrocytes among others.
Identifier: GO:0014009
Synonyms: glia proliferation
Parent terms: is a cell population proliferation; part of gliogenesis
Child terms with annotated genes: Schwann cell proliferation (1); microglial cell proliferation (7)
Aspect: biological process
Evidence codes: IEA electronic annotation; ISS sequence or structural similarity

Genes annotated directly (5):
- AREG (amphiregulin): involved in, IEA
- EEF2 (eukaryotic translation elongation factor 2): involved in, IEA
- PENK (proenkephalin): involved in, IEA
- SOX11 (SRY-box transcription factor 11): involved in, ISS; IEA
- SOX4 (SRY-box transcription factor 4): involved in, ISS; IEA

Further genes annotated to more specific terms (8):
CLU, CSF1, CSF1R, CX3CL1, IL33, IL34, NF2, TREM2
